Organism: Homo sapiens
Source: miEAA, NPInter mature

microRNAs (30):
hsa-miR-106a-3p, hsa-miR-130a-3p, hsa-miR-130b-3p, hsa-miR-186-3p, hsa-miR-208a-3p, hsa-miR-208b-3p, hsa-miR-25-3p, hsa-miR-301a-3p, hsa-miR-301b-3p, hsa-miR-302a-3p, hsa-miR-302b-3p, hsa-miR-302d-3p, hsa-miR-302e, hsa-miR-363-5p, hsa-miR-3666, hsa-miR-367-3p, hsa-miR-372-3p, hsa-miR-373-3p, hsa-miR-409-5p, hsa-miR-4295, hsa-miR-454-3p, hsa-miR-4644, hsa-miR-520a-5p, hsa-miR-520b-3p, hsa-miR-520c-3p,
hsa-miR-520d-5p, hsa-miR-520e-3p, hsa-miR-7-2-3p, hsa-miR-92a-1-5p, hsa-miR-92b-3p

microRNA set: RP11-206L10.11
